Vestibular Diseases
Homo sapiens, Enrichr library DisGeNET

Set type: genes associated with a disease
Resource: https://www.disgenet.org

Genes (9):
SRRM4, ATP1A1, ESPN, COCH, KCNA10, GSTP1, OC90, NOS3, GSTZ1
